microRNA set: Met
Species: Rattus norvegicus
Database: miEAA, miRTarBase mature

microRNAs (1):
- rno-miR-34a-5p
